oxidoreductase activity, acting on the aldehyde or oxo group of donors, NAD or NADP as acceptor
Gallus gallus, Gene Ontology annotations

Catalysis of an oxidation-reduction (redox) reaction in which an aldehyde or ketone (oxo) group acts as a hydrogen or electron donor and reduces NAD or NADP.

Identifier: GO:0016620
Parent terms: is a oxidoreductase activity, acting on the aldehyde or oxo group of donors
Child terms with annotated genes: 3-chloroallyl aldehyde dehydrogenase activity (2); aldehyde dehydrogenase [NAD(P)+] activity (14); glutamate-5-semialdehyde dehydrogenase (NADP+) activity (1); methylmalonate-semialdehyde dehydrogenase (acylating, NAD+) activity (1); succinate-semialdehyde dehydrogenase [NAD(P)+] activity (1); glyceraldehyde-3-phosphate dehydrogenase (phosphorylating, [NAD(P)+] ) activity (2); alcohol-forming very long-chain fatty acyl-CoA reductase (NADP+) activity (2); alcohol-forming long-chain fatty acyl-CoA reductase (NADP+) activity (2)
Aspect: molecular function
Evidence codes: IEA electronic annotation

Genes annotated directly: enables, IEA (9):
A0A8V0ZCC3, FAR1, ALDH9A1, ALDH3B1, LOC107051217, ALDH3B2, ALDH3A2, GAPDH, FAR2

Further genes annotated to more specific terms (11):
- ALDH4A1 (aldehyde dehydrogenase 4 family member A1)
- ALDH1A2 (aldehyde dehydrogenase 1 family member A2)
- ALDH1L2 (aldehyde dehydrogenase 1 family member L2)
- ALDH1A3 (aldehyde dehydrogenase 1 family member A3)
- ALDH6A1 (aldehyde dehydrogenase 6 family member A1)
- ALDH1A1 (aldehyde dehydrogenase 1 family member A1)
- ALDH8A1 (aldehyde dehydrogenase 8 family member A1)
- ALDH7A1 (aldehyde dehydrogenase 7 family member A1)
- ALDH5A1 (aldehyde dehydrogenase 5 family member A1)
- ALDH2 (aldehyde dehydrogenase 2 family member)
- ALDH18A1 (aldehyde dehydrogenase 18 family member A1)
